Organism: Sus scrofa
Source: miEAA, miRBase Chromosomes precursor

microRNAs (1):
ssc-mir-652

microRNA set: Chromosome UScaf2837
